[Clostridium] symbiosum: curated Gene Ontology annotations
Source: UniProt-GOA
Evidence codes: ISS sequence or structural similarity

amino acid metabolic process (biological process, GO:0006520)
- gdh (NAD-specific glutamate dehydrogenase): involved in, ISS

L-glutamate dehydrogenase (NAD+) activity (molecular function, GO:0004352)
- gdh: enables, ISS
